Supression of HMGB1 mediated inflammation by THBD
Homo sapiens, miEAA, miRPathDB WikiPathways mature

microRNAs (5):
hsa-miR-4436a hsa-miR-199a-5p hsa-miR-15a-5p hsa-miR-5000-3p hsa-miR-148a-3p
